# TG(24:0/20:5(5Z,8Z,11Z,14Z,17Z)/18:1(11Z))

Organism: Homo sapiens
Source: Harmonizome dataset HMDB Metabolites of Enzymes
Set type: metabolite
Association: protein-metabolite associations by manual literature curation
Measurement: association by literature curation

Genes (34):
- APOA1 (apolipoprotein A1)
- APOA4 (apolipoprotein A4)
- APOA5 (apolipoprotein A5)
- APOB (apolipoprotein B)
- APOC3 (apolipoprotein C3)
- APOE (apolipoprotein E)
- CD36 (CD36 molecule (CD36 blood group))
- CEL (carboxyl ester lipase)
- CES1 (carboxylesterase 1)
- CETP (cholesteryl ester transfer protein)
- CPT1A (carnitine palmitoyltransferase 1A)
- CPT1B (carnitine palmitoyltransferase 1B)
- CPT2 (carnitine palmitoyltransferase 2)
- DGAT1 (diacylglycerol O-acyltransferase 1)
- DGAT2 (diacylglycerol O-acyltransferase 2)
- LIPA (lipase A, lysosomal acid type)
- LIPC (lipase C, hepatic type)
- LIPE (lipase E, hormone sensitive type)
- LIPF (lipase F, gastric type)
- LIPG (lipase G, endothelial type)
- LPL (lipoprotein lipase)
- MGLL (monoglyceride lipase)
- MOGAT1 (monoacylglycerol O-acyltransferase 1)
- MOGAT2 (monoacylglycerol O-acyltransferase 2)
- MOGAT3 (monoacylglycerol O-acyltransferase 3)
- MTTP (microsomal triglyceride transfer protein)
- P4HB (prolyl 4-hydroxylase subunit beta)
- PLB1 (phospholipase B1)
- PNLIP (pancreatic lipase)
- PNLIPRP1 (pancreatic lipase related protein 1)
- PNLIPRP2 (pancreatic lipase related protein 2 (gene/pseudogene))
- PNPLA3 (patatin like domain 3, 1-acylglycerol-3-phosphate O-acyltransferase)
- PNPLA4 (patatin like domain 4, phospholipase and triacylglycerol lipase)
- SLC27A1 (solute carrier family 27 member 1)

Link: http://www.hmdb.ca/metabolites/HMDB47632
